microRNA set: Sox5
Species: Mus musculus
Database: miEAA, TransmiR Transcription factors precursor

microRNAs (1):
mmu-mir-6236
